carnitine palmitoyltransferase II deficiency
Homo sapiens, DISEASES (Jensen lab), knowledge channel; confidence from 1 to 5

A lipid metabolism disorder characterized by an enzymatic defect that prevents long-chain fatty acids from being transported into the mitochondria.

Identifier: DOID:0060235
Synonyms: carnitine palmitoyl transferase 2 deficiency; carnitine palmitoyltransferase 2 deficiency; carnitine palmitoyltransferase deficiency type 2; CPT2 deficiency; CPT-II; CPT II deficiency
Parent terms: is a lipid metabolism disorder

Genes annotated directly (1):
- CPT2 (carnitine palmitoyltransferase 2): confidence 5, MedlinePlus
